Organism: Homo sapiens
Source: Harmonizome dataset GO Cellular Component Annotations 2015
Set type: cellular component

Genes (35):
- TMED9 (transmembrane p24 trafficking protein 9)
- BCAP31 (B cell receptor associated protein 31)
- TMED2 (transmembrane p24 trafficking protein 2)
- LMAN1 (lectin, mannose binding 1)
- NAT8B (N-acetyltransferase 8B (putative, gene/pseudogene))
- SEC22B (SEC22 homolog B, vesicle trafficking protein)
- COPZ2 (coat protein complex I subunit zeta 2)
- DCSTAMP (dendrocyte expressed seven transmembrane protein)
- SURF4 (surfeit 4)
- CLN8 (CLN8 transmembrane ER and ERGIC protein)
- RAB2A (RAB2A, member RAS oncogene family)
- MPPE1 (metallophosphoesterase 1)
- TMED5 (transmembrane p24 trafficking protein 5)
- ERGIC1 (endoplasmic reticulum-golgi intermediate compartment 1)
- ASPSCR1 (ASPSCR1 tether for SLC2A4, UBX domain containing)
- NAT8 (N-acetyltransferase 8 (putative))
- STX5 (syntaxin 5)
- SLC35H1 (solute carrier family 35 member H1)
- LMAN2 (lectin, mannose binding 2)
- LMAN1L (lectin, mannose binding 1 like)
- SEC23B (SEC23 homolog B, COPII component)
- PIEZO1 (piezo type mechanosensitive ion channel component 1 (Er blood group))
- TMED10 (transmembrane p24 trafficking protein 10)
- KDELR1 (KDEL endoplasmic reticulum protein retention receptor 1)
- TM6SF2 (transmembrane 6 superfamily member 2)
- TMED3 (transmembrane p24 trafficking protein 3)
- VMA21 (vacuolar ATPase assembly factor VMA21)
- ERGIC3 (ERGIC and golgi 3)
- WHAMM (WASP homolog associated with actin, golgi membranes and microtubules)
- STX17 (syntaxin 17)
- VMP1 (vacuole membrane protein 1)
- ERGIC2 (ERGIC and golgi 2)
- LAMP5 (lysosome associated membrane protein 5)
- TMED1 (transmembrane p24 trafficking protein 1)
- AZIN2 (antizyme inhibitor 2)

Gene list: endoplasmic reticulum-golgi intermediate compartment membrane
The lipid bilayer surrounding any of the compartments of the endoplasmic reticulum (ER)-Golgi intermediate compartment system. (Gene Ontology, GO_0033116)
Link: http://amigo.geneontology.org/amigo/term/GO:0033116
